Disease: Meier-Gorlin syndrome 7
Species: Saccharomyces cerevisiae S288C
Database: Alliance of Genome Resources disease annotations
Description: A Meier-Gorlin syndrome that has material basis in homozygous or compound heterozygous mutation in the CDC45 gene on chromosome 22q11.
Identifier: DOID:0080518
Synonyms: CDC45-RELATED CONDITION; MGORS7
Parent terms: is a autosomal recessive disease; is a Meier-Gorlin syndrome
Evidence codes: IEA electronic annotation

Associated genes (1):
- CDC45 (DNA replication initiation factor CDC45): implicated via orthology, IEA based on CDC45 (Hsa)
